Organism: Sus scrofa
Source: Gene Ontology annotations
Aspect: biological process
Evidence codes: IEA electronic annotation; ISS sequence or structural similarity

Genes annotated directly (2):
- ERBB4 (erb-b2 receptor tyrosine kinase 4): involved in, IEA
- ID2 (inhibitor of DNA binding 2): involved in, ISS; IEA

Further genes annotated to more specific terms (1):
FOXB1

GO term: mammary gland alveolus development
The progression of the mammary gland alveolus over time, from its formation to its mature state. The mammary gland alveolus is a sac-like structure that is found in the mature gland.
Identifier: GO:0060749
Parent terms: is a animal gross anatomical part developmental process; part of mammary gland lobule development
Child terms with annotated genes: epithelial cell differentiation involved in mammary gland alveolus development (2)
